microRNA set: KANSL1-AS1
Species: Homo sapiens
Database: miEAA, NPInter mature

microRNAs (1):
- hsa-miR-106a-3p
